microRNA set: DNA synthesis involved in DNA repair (GO:0000731)
Species: Mus musculus
Database: miEAA, GO Annotations indirect mature

microRNAs (29):
- mmu-miR-133a-3p
- mmu-miR-136-5p
- mmu-miR-138-5p
- mmu-miR-146b-5p
- mmu-miR-195a-5p
- mmu-miR-199a-5p
- mmu-miR-1a-3p
- mmu-miR-200a-3p
- mmu-miR-204-5p
- mmu-miR-206-3p
- mmu-miR-217-5p
- mmu-miR-22-3p
- mmu-miR-29b-3p
- mmu-miR-34a-5p
- mmu-miR-452-3p
- mmu-miR-466d-5p
- mmu-miR-466h-5p
- mmu-miR-466i-5p
- mmu-miR-466j
- mmu-miR-466k
- mmu-miR-466l-5p
- mmu-miR-466m-5p
- mmu-miR-466n-5p
- mmu-miR-5104
- mmu-miR-669m-5p
- mmu-miR-741-3p
- mmu-miR-7b-5p
- mmu-miR-871-5p
- mmu-miR-9-5p
